cellular response to nutrient (GO:0031670)
Rattus norvegicus, miEAA, GO Annotations indirect mature

microRNAs (6):
rno-let-7a-5p, rno-let-7d-5p, rno-let-7e-5p, rno-miR-16-5p, rno-miR-29b-1-5p, rno-miR-494-3p
